Organism: Homo sapiens
Source: Rat Genome Database Pathway Ontology annotations
Evidence codes: EXP inferred from experiment

Genes annotated directly: EXP from SMPDB (10):
ABCC10 TP53 ABCC1 RALBP1 ABCC2 TUBA1B ABCB1 TUBB1 ABCC3 CDKN1A

Pathway: vindesine pharmacodynamics pathway
The pathway of vindesine-target interaction and of the biochemical or physiological responses to drug. The drug interacts with tubulin and disrupts microtubules function, particularly those at the mitotic spindle. Genetic variations can cause differences in the response of the organism to the drug.
Identifier: PW:0001682
Parent terms: is a vindesine drug pathway
